Organism: Homo sapiens
Source: Comparative Toxicogenomics Database

Marker or mechanism genes (21):
- ACL-7: PMID 25204677
- AHR2: PMID 27576004
- C05D11.13: PMID 25204677
- CDK2 (cyclin dependent kinase 2): PMID 35038060
- CDKN1A (cyclin dependent kinase inhibitor 1A): PMID 35038060
- F08G2.7: PMID 25204677
- F18G5.1: PMID 25204677
- F46G10.1: PMID 25204677
- FOXO3 (forkhead box O3): PMID 35038060
- GPX4 (glutathione peroxidase 4): PMID 12566075
- GRK2 (G protein-coupled receptor kinase 2): PMID 17008600
- LCMT1 (leucine carboxyl methyltransferase 1): PMID 17724024
- LIF (LIF interleukin 6 family cytokine): PMID 23409146
- MIR105: PMID 35038060
- PARG (poly(ADP-ribose) glycohydrolase): PMID 15591342
- SDHB-1: PMID 19233206
- SLC31A1 (solute carrier family 31 member 1): PMID 11391004
- SRE-30: PMID 25204677
- UBE2N (ubiquitin conjugating enzyme E2 N): PMID 16738225
- WHT-6: PMID 25204677
- Y110A2AL.9: PMID 25204677

Disease: Embryo Loss
Identifier: MESH:D020964
